Set: SOST
Species: Homo sapiens
Database: Enrichr library BioPlex 2017
Set type: proteins that physically interact with the named protein or belong to its complex
Resource: http://bioplex.hms.harvard.edu/

Genes (23):
LRP4, AP2A1, SORL1, AHCYL2, HLA-DPB1, CSH2, LRP6, PSMG2, DCAF5, KPNA4, HERC2, SPOP, PSMG3, LRP2, GTF2I, GLDC, SIRT1, SRRT, PMPCB, KCTD10, PRMT6, LRP5, IMPDH1
